transcription initiation at RNA polymerase III promoter
Macaca mulatta, Gene Ontology annotations

A transcription initiation process that takes place at a RNA polymerase III gene promoter. Transfer RNAs (tRNA) genes, as well as some other non-coding RNAs, are transcribed by RNA polymerase III.

Identifier: GO:0006384
Synonyms: transcription initiation from Pol III promoter; transcription initiation from RNA polymerase III promoter
Parent terms: is a DNA-templated transcription initiation; part of transcription by RNA polymerase III
Child terms with annotated genes: RNA polymerase III preinitiation complex assembly (1)
Aspect: biological process
Evidence codes: IBA biological aspect of ancestor; IEA electronic annotation

Genes annotated directly: involved in, IEA (15):
GTF3C6, POLR3G, POLR3D, SNAPC5, POLR2F, POLR2H, CRCP, POLR3E, GTF3C4, POLR3C, POLR3B, POLR2E, POLR1C, POLR3A, POLR3F

Genes annotated directly: involved in, IBA; IEA (5):
- GTF3C1 (general transcription factor IIIC subunit 1)
- GTF3C2 (general transcription factor IIIC subunit 2)
- GTF3C3 (general transcription factor IIIC subunit 3)
- GTF3C5 (general transcription factor IIIC subunit 5)
- POLR3H (RNA polymerase III subunit H)

Further genes annotated to more specific terms (1):
- BDP1 (B double prime 1, subunit of RNA polymerase III transcription initiation factor IIIB)
